PMC6815046-13073 2019 678 MOESM3 ESM.xlsx-SRCAP-Unnamed 0 SRCAP
Homo sapiens, Enrichr library Rummagene transcription factors

Study: PMC6815046
Set type: gene sets mined from supplementary tables of open-access papers
Resource: https://rummagene.com/

Genes (59):
MEN1 RBM10 CBFA2T2 SKI SPEN HDAC7 MNT TRRAP RELA KMT2D HDAC4 CARM1 MAP3K3 KAT6A MAX SRF SREBF2 SP1 WDR5 SRC ATN1 NCOR1 ABL1 MBD1 SETD1A
IKBKB SIN3A EP300 MAML1 HCFC1 DOT1L BRD4 ELL NCOA6 RFX1 CTBP1 CBFA2T3 MLLT1 PRRC2A NCOR2 ARHGAP17 CREBBP RARA SETD1B CNOT3 AKAP8 TAF4 RERE KMT2A UBAP2L
KMT2C MECP2 ZSWIM8 IKZF4 SRCAP ANKRD11 CDK9 BRPF1 RUNX1
